Organism: Saccharomyces cerevisiae S288C
Source: Saccharomyces Genome Database phenotype annotations

Genes whose perturbation gives this phenotype (2):
- PHO80 (Pho80p): null, classical genetics, YEPE PMID:8099891
- PHO85 (cyclin-dependent serine/threonine-protein kinase PHO85): null, classical genetics, YEPE PMID:8099891

Phenotype: fermentative growth: absent (ethanol)
Parent terms: is a fermentative growth: absent
